Gene list: p2y2
Organism: Homo sapiens
Source: Harmonizome dataset GeneRIF Biological Term Annotations
Set type: biological term
Association: gene-biological term associations from literature-supported statements describing functions of genes
Measurement: association by literature curation

Genes (26):
- ADORA3 (adenosine A3 receptor)
- AKT1 (AKT serine/threonine kinase 1)
- APP (amyloid beta precursor protein)
- CSK (C-terminal Src kinase)
- CXCR2 (C-X-C motif chemokine receptor 2)
- EGFR (epidermal growth factor receptor)
- EGR1 (early growth response 1)
- F3 (coagulation factor III, tissue factor)
- HSP90AA1 (heat shock protein 90 alpha family class A member 1)
- IGF1 (insulin like growth factor 1)
- IL6 (interleukin 6)
- MAPK1 (mitogen-activated protein kinase 1)
- MAPK14 (mitogen-activated protein kinase 14)
- MAPK3 (mitogen-activated protein kinase 3)
- P2RX1 (purinergic receptor P2X 1)
- P2RX5 (purinergic receptor P2X 5)
- P2RX7 (purinergic receptor P2X 7)
- P2RY1 (purinergic receptor P2Y1)
- P2RY2 (purinergic receptor P2Y2)
- P2RY4 (pyrimidinergic receptor P2Y4)
- P2RY6 (pyrimidinergic receptor P2Y6)
- PIK3CG (phosphatidylinositol-4,5-bisphosphate 3-kinase catalytic subunit gamma)
- PTGS2 (prostaglandin-endoperoxide synthase 2)
- RELA (RELA proto-oncogene, NF-kB subunit)
- SRC (SRC proto-oncogene, non-receptor tyrosine kinase)
- VCAM1 (vascular cell adhesion molecule 1)
